inositol phosphate phosphatase activity
Nakaseomyces glabratus CBS 138, Gene Ontology annotations

Catalysis of the reaction: inositol phosphate(n) + H2O = inositol phosphate(n-1) + phosphate. This reaction is the removal of a phosphate group from an inositol phosphate.

Identifier: GO:0052745
Parent terms: is a phosphatase activity
Child terms with annotated genes: inositol bisphosphate phosphatase activity (2); inositol trisphosphate phosphatase activity (2); inositol tetrakisphosphate phosphatase activity (1); inositol pentakisphosphate phosphatase activity (1)
Aspect: molecular function
Evidence codes: IEA electronic annotation

Genes annotated directly (1):
- CAGL0L04422g: enables, IEA

Further genes annotated to more specific terms (2):
INP53 MET22
